Organism: Xenopus tropicalis
Source: Gene Ontology annotations
Aspect: biological process
Evidence codes: IBA biological aspect of ancestor

Genes annotated directly (2):
- pola1 (polymerase (DNA directed), alpha 1, catalytic subunit): involved in, IBA
- wrnip1 (Werner helicase interacting protein 1): involved in, IBA

Further genes annotated to more specific terms (3):
- pold3 (polymerase (DNA-directed), delta 3, accessory subunit)
- spata22 (spermatogenesis associated 22)
- sycp1 (synaptonemal complex protein 1)

GO term: DNA synthesis involved in DNA repair
Synthesis of DNA that proceeds from the broken 3' single-strand DNA end and uses the homologous intact duplex as the template.
Identifier: GO:0000731
Parent terms: is a DNA biosynthetic process; part of DNA repair
Child terms with annotated genes: meiotic DNA repair synthesis (2); DNA synthesis involved in UV-damage excision repair (1)
